ZNF746 (zinc finger protein 746)
Homo sapiens, ChEA3 tissue library, hematopoietic

Content: genes co-expressed with the factor in samples of this tissue

Co-expressed genes (300):
TRPC5, SYT9, HECTD4, FOXO4, FZR1, UBAP1, RP11-231P20.5, RP11-326C3.4, MKNK2, KLF13, FURIN, CCDC71L, UBALD1, GABARAPL1, AC092646.2, SLC36A1, SLC2A1, RAP1GAP, UBXN6, TMEM63B, YPEL4, STK11, CPEB4, KHNYN, NUDT4B,
NUDT4P2, EPB41, FKBP8, CDKN1B, PLEKHM2, GFOD1, ULK1, CDC34, TMCC2, TNS1, KLHDC8A, R3HDM4, SLC30A1, BBC3, PNPLA2, FBRS, NATD1, SLC6A9, RBM38, XPO7, TMPRSS9, OSBP2, GLRX5, SLC4A1, RP11-958N24.1,
DMTN, REXO1, KMT2D, GTPBP1, DCAF15, CHPF2, TMEM14EP, WNK1, ZNF777, AKAP8L, PPP2R5B, DNAJB2, TET3, WASH5P, CHMP4BP1, ARHGEF2, MAF1, PIM1, KDM5C, CRY2, PKD1P1, RELA, TMPPE, H1-10, ELF4,
WDTC1, MAP2K3, PHF1, FHDC1, CLASRP, KLF1, FBXO30, AP000949.1, ZNF653, SUMO2P10, PI4K2A, ANAPC2, PPP1R15A, SBNO2, SH3BP5L, RP11-1212A22.1, GYPC, PER1, OMP, WDR81, ATXN2L, RP11-475E11.9, LPIN2, EHBP1L1, BCL2L1,
RPS2P41, TRAK2, CIC, CTD-2139B15.1, RP11-376N17.4, RAB3IL1, SLC26A3, MARCKSL1P1, GDF15, PHOSPHO1, PPP3R1, EPB42, RP4-581F12.1, BSG, USP12, PURB, RP11-815J4.6, KLHL11, SRRM2, JAZF1, ACHE, SF1, SERPINH1P1, DIRAS3, CICP14,
GSK3A, GRK6, BRD2, CHD2, SCYL1, TEPSIN, FMNL1, FAM241B, IGFALS, SRCAP, SPTB, EIF2AK1, UBR4, MEF2D, TRBV20OR9-2, IRS2, TGFB3, NUTM2A, RP11-491H9.3, MED25, ZFAND3, MAFK, BCL3, MRGPRE, TMBIM1,
CHST2, CDHR5, PHF12, MAFG, PBX2, TMEM259, UBALD2, JUNB, FOSL2, ARL8A, NUDT4, ERF, IQSEC1, MARK2, NDOR1, TSC22D4, ZNF646, POM121, DYRK1A, SLC22A23, CSRNP1, MBD6, AP2A1, PREX1, SLC25A39,
JUND, SLC7A5, ATXN1L, MICAL2, UBQLN1, ZNF316, GUK1, SLC6A8, ATOSB, ITPRID2, RP11-520B13.8, CNOT3, ANKRD61, SUN2, CHMP4B, SBF1, RANBP10, ATG2B, ARHGAP4, PIM3, UBE2H, HDGF, SERTAD2, ZNF598, MAPKAPK2,
NEURL4, LTB4R2, HNRNPUL1, HNRNPL, POLR2A, CSNK1D, USP19, RPL23AP23, HBM, RNF10, ZNF787, ANKRD9, LRCH4, RP11-613F22.6, INTS4P2, VXN, ANK1, ALAS2, CTC-756D1.1, CH17-431G21.1, ADIPOR1, BAG6, RAB35, MIDN, ABHD17A,
CREG1, WASF2, KIF26A, MAPK8IP3, ZC3H3, LRP10, ZNF219, AGER, PCNX3, PIGQ, SLC6A6, PPP1R9B, OR4D5, HSF1, USP20, SPTA1, FOXO3, KLF16, ARHGAP23, NUTM2B, TREML2, LEMD2, DDX55P1, AC093162.5, PLEK2,
RP11-374M1.7, ATXN7L3, RALY, OGFR, PRR7, RALGDS, PHRF1, GRK2, STRN4, KRT8P46, STK40, ARHGEF18, LAMA2, LIMD2, EHD1, NHLRC4, SLC25A37, LENG8, MAP7D1, MXD4, RIOK3, ICE1, PPP1R12C, RNF166, SLC1A5,
RP11-372E1.7, TRA2B, MKRN1, SPACDR, SESN2, WDR26, TRIM10, ZBTB7B, KLF3, AFF1, RELT, ACAP3, PPP1R18, ARVCF, SART1, RP11-1070B7.2, HIRA, TDH, PRRC2A, ARRB2, PAQR9, CSNK1G2, HEMGN, AMDHD2, QSOX2
